Organism: Dictyostelium discoideum
Source: Gene Ontology annotations
Aspect: molecular function
Evidence codes: IEA electronic annotation

Genes annotated directly: enables, IEA (7):
- DDB_G0270014 (hypothetical protein)
- DDB_G0272062 (hypothetical protein)
- DDB_G0272807 (hypothetical protein)
- DDB_G0273949 (hypothetical protein)
- DDB_G0282463 (carbohydrate-binding domain-containing protein)
- DDB_G0284259 (hypothetical protein)
- DDB_G0290085 (hypothetical protein)

GO term: starch binding
Binding to starch.
Identifier: GO:2001070
Parent terms: is a polysaccharide binding
